H122
Homo sapiens, Probes & Drugs

Targets (4):
- TEAD1 (TEA domain transcription factor 1): biochemical pActivity 7.52
- TEAD2 (TEA domain transcription factor 2): biochemical pActivity 8.7
- TEAD3 (TEA domain transcription factor 3): biochemical pActivity 8.44
- TEAD4 (TEA domain transcription factor 4): biochemical pActivity 7.25
